# negative regulation of neuron differentiation

Organism: Mus musculus
Source: miEAA, miRPathDB GO Biological process mature

microRNAs (10):
mmu-miR-449b mmu-miR-135b-5p mmu-miR-511-5p mmu-miR-532-5p mmu-miR-135a-5p mmu-miR-449c-5p mmu-miR-23a-3p mmu-miR-23b-3p mmu-miR-582-5p mmu-miR-3058-5p
